Organism: Homo sapiens
Source: miEAA, miRPathDB Reactome mature

microRNAs (9):
hsa-miR-138-5p hsa-miR-145-3p hsa-miR-193b-3p hsa-miR-3118 hsa-miR-324-3p hsa-miR-3605-5p hsa-miR-3945 hsa-miR-544b hsa-miR-888-3p

microRNA set: Extension of Telomeres
